# rno-miR-29b-1-5p

Organism: Rattus norvegicus
Source: miRDB v6.0
Method: targets predicted by MirTarget, scored from 50 to 100; a score above 80 is most likely real

Predicted targets, score 80 to 90 (98):
- Acox3 (acyl-CoA oxidase 3, pristanoyl)
- Ahr (aryl hydrocarbon receptor)
- Akap14 (A-kinase anchoring protein 14)
- Alkbh8 (alkB homolog 8, tRNA methyltransferase)
- Arfip1 (ARF interacting protein 1)
- Arhgap17 (Rho GTPase activating protein 17)
- B4galt6 (beta-1,4-galactosyltransferase 6)
- Bcar3 (BCAR3 adaptor protein, NSP family member)
- Birc6 (baculoviral IAP repeat-containing 6)
- Ca2 (carbonic anhydrase 2)
- Cdk13 (cyclin-dependent kinase 13)
- Cdkn2aip (CDKN2A interacting protein)
- Ch25h (cholesterol 25-hydroxylase)
- Cmpk2 (cytidine/uridine monophosphate kinase 2)
- Cnot1 (CCR4-NOT transcription complex, subunit 1)
- Cntln (centlein)
- Colec12 (collectin sub-family member 12)
- Cttnbp2 (cortactin binding protein 2)
- Cyp7a1 (cytochrome P450 family 7 subfamily A member 1)
- Cyp7b1 (cytochrome P450 family 7 subfamily B member 1)
- Dbr1 (debranching RNA lariats 1)
- Diaph1 (diaphanous-related formin 1)
- Elac1 (elaC ribonuclease Z 1)
- Elapor2 (endosome-lysosome associated apoptosis and autophagy regulator family member 2)
- Fbln1 (fibulin 1)
- Fermt2 (FERM domain containing kindlin 2)
- Fubp1 (far upstream element binding protein 1)
- Fzd3 (frizzled class receptor 3)
- G2e3 (G2/M-phase specific E3 ubiquitin protein ligase)
- Gbe1 (1,4-alpha-glucan branching enzyme 1)
- Gimap5 (GTPase, IMAP family member 5)
- Gmcl1 (germ cell-less 1, spermatogenesis associated)
- Gnpnat1 (glucosamine-phosphate N-acetyltransferase 1)
- Hook3 (hook microtubule-tethering protein 3)
- Hyal4 (hyaluronidase 4)
- Ide (insulin degrading enzyme)
- Itgb5 (integrin subunit beta 5)
- Kbtbd2 (kelch repeat and BTB domain containing 2)
- Kbtbd3 (kelch repeat and BTB domain containing 3)
- Kcnj16 (potassium inwardly-rectifying channel, subfamily J, member 16)
- Khdrbs1 (KH RNA binding domain containing, signal transduction associated 1)
- Khdrbs3 (KH RNA binding domain containing, signal transduction associated 3)
- Kif13a (kinesin family member 13A)
- Lipt1 (lipoyltransferase 1)
- Lrguk (leucine-rich repeats and guanylate kinase domain containing)
- Man1a1 (mannosidase, alpha, class 1A, member 1)
- Manba (mannosidase beta)
- Mbnl3 (muscleblind-like splicing regulator 3)
- Mef2a (myocyte enhancer factor 2a)
- Mei4 (meiotic double-stranded break formation protein 4)
- Meis2 (Meis homeobox 2)
- Mllt3 (MLLT3, super elongation complex subunit)
- Mospd2 (motile sperm domain containing 2)
- Mrpl50 (mitochondrial ribosomal protein L50)
- Nadk2 (NAD kinase 2, mitochondrial)
- Ndufaf4 (NADH:ubiquinone oxidoreductase complex assembly factor 4)
- Nedd9 (neural precursor cell expressed, developmentally down-regulated 9)
- Notch2 (notch receptor 2)
- Npy5r (neuropeptide Y receptor Y5)
- Nr3c1 (nuclear receptor subfamily 3, group C, member 1)
- Nrcam (neuronal cell adhesion molecule)
- Nudcd2 (NudC domain containing 2)
- Palm2akap2 (PALM2 and AKAP2 fusion)
- Pcdh20 (protocadherin 20)
- Pde3b (phosphodiesterase 3B)
- Pds5b (PDS5 cohesin associated factor B)
- Pitx2 (paired-like homeodomain 2)
- Pja2 (praja ring finger ubiquitin ligase 2)
- Plscr1 (phospholipid scramblase 1)
- Polr3g (RNA polymerase III subunit G)
- Prag1 (PEAK1 related kinase activating pseudokinase 1)
- Rgs8 (regulator of G-protein signaling 8)
- Rnf145 (ring finger protein 145)
- Rnf180 (ring finger protein 180)
- Ro60 (Ro60, Y RNA binding protein)
- Rpgrip1l (Rpgrip1-like)
- Rpia (ribose 5-phosphate isomerase A)
- Scoc (short coiled-coil protein)
- Sdr16c6 (short chain dehydrogenase/reductase family 16C, member 6)
- Sec63 (SEC63 protein translocation regulator)
- Sorcs3 (sortilin-related VPS10 domain containing receptor 3)
- Spag9 (sperm associated antigen 9)
- Specc1 (sperm antigen with calponin homology and coiled-coil domains 1)
- Sptssb (serine palmitoyltransferase, small subunit B)
- Ssmem1 (serine-rich single-pass membrane protein 1)
- Tbk1 (TANK-binding kinase 1)
- Tenm3 (teneurin transmembrane protein 3)
- Tiam1 (TIAM Rac1 associated GEF 1)
- Tjp1 (tight junction protein 1)
- Tmem123 (transmembrane protein 123)
- Tp63 (tumor protein p63)
- Tshz3 (teashirt zinc finger homeobox 3)
- Ube4a (ubiquitination factor E4A)
- Usp31 (ubiquitin specific peptidase 31)
- Wdfy3 (WD repeat and FYVE domain containing 3)
- Zdhhc13 (zDHHC palmitoyltransferase 13)
- Zeb1 (zinc finger E-box binding homeobox 1)
- Zfp280d (zinc finger protein 280D)

Predicted targets, score 90 to 100 (57):
Ccdc169, Serpinb8, Vps4b, Tmed5, Bach2, Naa20, Adgrb3, Lmod2, Tmeff2, Fam117b, Slc17a6, Slc16a10, Lats1, Ube3a, Rnase4, Elavl2, Kdm1a, Zfp9, Agtr1b, Mycn, Rab23, Hapln1, Golim4, Erich4, Crb3,
Folh1, Cdh9, Slc25a24, Rev3l, Ube2b, Akap10, Tox, Mitf, Ssb, Ppp1r2, Usp45, Fam120a, Gabpa, Nr4a3, Gpr158, Dtd1, Kera, Tbca, Magohb, Rbl2, Kank1, Hivep1, Pum2, Zfp445, Dlat,
Phlpp1, Bcor, Nudcd1, Ppp1r1c, Sat1, Snx9, Mettl15

Transcript models since retired from RefSeq, score 80 or more (3):
- NM_001108631
- NM_001012001
- NM_001108102
